Relations of Homo sapiens WNT7A in MSigDB transcription factor motif sets, through Pathway Commons

WNT7A has its expression controlled by AR; ATP12A; ETS2; GTF3A; LEF1; LHX3; MAZ; SP1; VSX1; ZHX2.